# vocal learning

Organism: Mus musculus
Source: miEAA, miRPathDB GO Biological process mature

microRNAs (1):
mmu-miR-16-5p
